Organism: Danio rerio
Source: Alliance of Genome Resources disease annotations
Evidence codes: IEA electronic annotation

Associated genes (53):
- tars1 (threonyl-tRNA synthetase 1): implicated via orthology, IEA based on THS1 (Sce)
- asl (argininosuccinate lyase): implicated via orthology, IEA based on ASL (Hsa)
- gstz1 (glutathione S-transferase zeta 1): implicated via orthology, IEA based on GSTZ1 (Hsa)
- slc25a15a (solute carrier family 25 member 15a): implicated via orthology, IEA based on SLC25A15 (Hsa)
- acad8 (acyl-CoA dehydrogenase family, member 8): implicated via orthology, IEA based on ACAD8 (Hsa)
- glsb (glutaminase b): implicated via orthology, IEA based on GLS (Hsa)
- tars2 (threonyl-tRNA synthetase 2, mitochondrial): implicated via orthology, IEA based on THS1 (Sce)
- mcee (methylmalonyl CoA epimerase): implicated via orthology, IEA based on MCEE (Hsa)
- pccb (propionyl-CoA carboxylase subunit beta): implicated via orthology, IEA based on PCCB (Hsa)
- glulc (glutamate-ammonia ligase (glutamine synthase) c): implicated via orthology, IEA based on Gs2 (Dme)
- pcca (propionyl-CoA carboxylase subunit alpha): implicated via orthology, IEA based on PCCA (Hsa)
- mat2al (methionine adenosyltransferase II, alpha-like): implicated via orthology, IEA based on Sams (Dme)
- acy1 (aminoacylase 1): implicated via orthology, IEA based on ACY1 (Hsa)
- glula (glutamate-ammonia ligase (glutamine synthase) a): implicated via orthology, IEA based on Gs2 (Dme)
- phgdh (phosphoglycerate dehydrogenase): implicated via orthology, IEA based on PHGDH (Hsa)
- slc36a1 (solute carrier family 36 member 1): implicated via orthology, IEA based on SLC36A2 (Hsa)
- tyr (tyrosinase): implicated via orthology, IEA based on Tyr (Rno)
- hykk.2 (hydroxylysine kinase, tandem duplicate 2): implicated via orthology, IEA based on Hykk (Dme)
- hmgcll1 (3-hydroxy-3-methylglutaryl-CoA lyase like 1): implicated via orthology, IEA based on Hmgcl (Dme)
- gcsha (glycine cleavage system protein H (aminomethyl carrier), a): marker via orthology, IEA based on GCSH (Hsa)
- gamt (guanidinoacetate N-methyltransferase): implicated via orthology, IEA based on GAMT (Hsa)
- glulb (glutamate-ammonia ligase (glutamine synthase) b): implicated via orthology, IEA based on Gs2 (Dme)
- mat2aa (methionine adenosyltransferase 2Aa): implicated via orthology, IEA based on Sams (Dme)
- bcat1: implicated via orthology, IEA based on Bcat (Dme)
- mat2ab (methionine adenosyltransferase 2Ab): implicated via orthology, IEA based on Sams (Dme)
- aspnat (aspartate N-acetyltransferase): implicated via orthology, IEA based on ASPNAT (Hsa)
- gpt (glutamic--pyruvic transaminase): implicated via orthology, IEA based on Alat (Dme)
- aldh6a1 (aldehyde dehydrogenase 6 family, member A1): implicated via orthology, IEA based on ALDH6A1 (Hsa)
- shmt2 (serine hydroxymethyltransferase 2 (mitochondrial)): implicated via orthology, IEA based on Shmt (Dme)
- aldh18a1 (aldehyde dehydrogenase 18 family, member A1): implicated via orthology, IEA based on P5cs (Dme)
- shmt1 (serine hydroxymethyltransferase 1 (soluble)): implicated via orthology, IEA based on Shmt (Dme)
- hibadhb (3-hydroxyisobutyrate dehydrogenase b): implicated via orthology, IEA based on Hibadh (Dme)
- acadsb (acyl-CoA dehydrogenase short/branched chain): implicated via orthology, IEA based on ACADSB (Hsa)
- hibch (3-hydroxyisobutyryl-CoA hydrolase): implicated via orthology, IEA based on Hibch (Dme)
- prodha (proline dehydrogenase (oxidase) 1a): implicated via orthology, IEA based on PRODH (Hsa)
- bcat2: implicated via orthology, IEA based on Bcat (Dme)
- cthl (cystathionase (cystathionine gamma-lyase), like): implicated via orthology, IEA based on CTH (Hsa)
- tars3 (threonyl-tRNA synthetase 3): implicated via orthology, IEA based on THS1 (Sce)
- nags (N-acetylglutamate synthase): implicated via orthology, IEA based on NAGS (Hsa)
- oplah (5-oxoprolinase, ATP-hydrolysing): implicated via orthology, IEA based on OPLAH (Hsa)
- kmo (kynurenine 3-monooxygenase): implicated via orthology, IEA based on cn (Dme)
- cth (cystathionase (cystathionine gamma-lyase)): implicated via orthology, IEA based on CTH (Hsa)
- slc25a15b (solute carrier family 25 member 15b): implicated via orthology, IEA based on SLC25A15 (Hsa)
- gcshb (glycine cleavage system protein H (aminomethyl carrier), b): marker via orthology, IEA based on GCSH (Hsa)
- hibadha (3-hydroxyisobutyrate dehydrogenase a): implicated via orthology, IEA based on Hibadh (Dme)
- prodhb (proline dehydrogenase (oxidase) 1b): implicated via orthology, IEA based on PRODH (Hsa)
- glsa (glutaminase a): implicated via orthology, IEA based on GLS (Hsa)
- gpt2 (glutamic--pyruvic transaminase 2): implicated via orthology, IEA based on Alat (Dme)
- hmgcl (3-hydroxy-3-methylglutaryl-CoA lyase): implicated via orthology, IEA based on HMGCL (Hsa), Hmgcl (Dme)
- mat1a (methionine adenosyltransferase 1A): implicated via orthology, IEA based on Sams (Dme)
- si:ch211-217a12.1 (si:ch211-217a12.1): implicated via orthology, IEA based on Alat (Dme)
- ivd (isovaleryl-CoA dehydrogenase): implicated via orthology, IEA based on IVD (Hsa)
- agxt2 (alanine--glyoxylate aminotransferase 2): implicated via orthology, IEA based on AGXT2 (Hsa)

Further genes annotated to more specific terms (245):
aass, abat, abcc8, abcc8b, acad9, acat1, acsf3, adka, adkb, adsl, ahcy, aldh4a1, aldh5a1, amt, ap3b1a, ap3b1b, ap3d1, apoea, apoeb, arg1, arg2, ass1, atp1a1a.1, atp1a1a.2, atp1a1a.3,
atp1a1a.4, atp1a1a.5, atp1a1b, atp1a2a, auh, b3gat2, bckdha, bckdhb, bckdk, bloc1s1, bloc1s2, bloc1s3, bloc1s4, bloc1s5, bloc1s6, bola3, btd, ca2, cacna1fa, cacna1fb, cad, cahz, camkmt, cat, cbsa,
cbsb, ccl35.1, ccl35.2, ccl38.1, ccl38.6, ccz1, clpb, cpn1, cps1, cxcl8b.3, cxcr4a, cxcr4b, d2hgdh, dbt, dct, dcxr, ddc, dhtkd1, dldh, dmgdh, dnajc12, dnajc19, dph1, dph2, dph5,
dtnbp1a, dtnbp1b, duox, dyrk1aa, dyrk1ab, ece1, echdc2, echs1, ednraa, ednrab, etfa, etfb, etfdh, f8, fad, fah, fh, fkbp1aa, fkbp1ab, g6pd, gatm, gcdha, gcdhb, gch1, gch2,
gclc, ggt1a, ggt1b, gldc, gnmt, gpr143, gpx1a, gpx1b, gria1a, gria1b, grin2aa, grin2ba, grin2bb, gss, hal, hcfc1a, hcfc1b, hgd, hlcs, hmgcs1, hnf1a, hpda, hpdb, hps1, hps3,
hps4, hps5, htra2-10, htra2-14, htra2-3, htra2-4, htra2-6, htra2-7, icam3, idh1, idh2, igfbp3, kita, kitb, kxd1, kynu, l2hgdh, lipt2, lmbrd1, lrmda, lyst, maoa, mc1r, mccc1, mccc2,
mest, mitfa, mitfb, mlpha, mlphb, mmaa, mmab, mmachc, mmadhca, mmadhcb, mmut, mthfr, mtr, mtrr, myo5aa, myo5ab, myo5b, nfe2l2a, nfe2l2b, ngfa, ngfb, nsfb, oca2, ogdha, ogdhb,
opa3, otc, pah, pcbd1, pepd, ppm1ka, ppm1kb, prdx1, prodh2, psat1, psph, pts, qdpra, qdprb.1, qdprb.2, qdprb.3, qdprb.4, rab27a, rab38a, rab38b, rabggta, sardh, serac1, si:busm1-sl7.7, si:ch73-208g10.1,
si:ch73-236c18.3, si:ch73-59p9.2, si:dkey-10b15.8, si:dkey-222h21.12, slc1a1, slc22a21, slc22a4, slc22a5, slc24a5, slc25a12, slc25a18, slc25a1a, slc25a1b, slc25a32a, slc25a32b, slc25a55a, slc25a55b, slc3a1, slc45a2, slc6a19a.1, slc6a19a.2, slc6a19b, slc6a8, slc6a9, slc7a11,
slc7a7, slc7a9, snai2, snapin, sod2, sucla2, sugct, suox, tafazzin, tat, tdo2a, tdo2b, thap11, timm50, tyrp1a, tyrp1b, uroc1, vps33a, wdfy3, wdfy4

Disease: amino acid metabolic disorder
An inherited metabolic disorder that is characterized by impaired synthesis and degradation of amino acids.
Identifier: DOID:9252
Synonyms: amino acid metabolism, inborn error; amino acid metabolism, inborn errors; Amino Acid Metabolism, Inherited Disorders; Congenital Amino Acidopathy; inborn amino acid metabolism disorders; inborn amino acidopathies
Parent terms: is a inherited metabolic disorder
Child terms with annotated genes: hypermethioninemia (5); 2-hydroxyglutaric aciduria (6); serine deficiency (3); methylmalonic aciduria and homocystinuria type cblG (1); adenylosuccinase lyase deficiency (1); cerebral creatine deficiency syndrome (3); hydroxyprolinemia (1); organic acidemia (46); GABA aminotransferase deficiency (1); succinic semialdehyde dehydrogenase deficiency (1); gamma-amino butyric acid metabolism disorder (2); multiple acyl-CoA dehydrogenase deficiency (5); lysinuric protein intolerance (1); dicarboxylic aminoaciduria (1); Brunner syndrome (1); 3-hydroxyisobutryl-CoA hydrolase deficiency (1); CASGID syndrome (2); diphthamide deficiency syndrome (3); mitochondrial short-chain enoyl-CoA hydratase 1 deficiency (1); 3-hydroxy-3-methylglutaryl-CoA lyase deficiency (2); neurodevelopmental disorder with spastic paraplegia and microcephaly (1); neurodevelopmental disorder with cardiomyopathy, spasticity, and brain abnormalities (1); congenital glutamine deficiency (2); developmental and epileptic encephalopathy 116 (2); immunodeficiency, developmental delay, and hypohomocysteinemia (2); mitochondrial DNA depletion syndrome 5 (1); hyperprolinemia (3); glutathione synthetase deficiency (1); tetrahydrobiopterin (BH4)-deficient hyperphenylalaninemia (9); HMG-CoA synthase 2 deficiency (1); oxoglutarate dehydrogenase deficiency (2); dimethylglycine dehydrogenase deficiency (1); aromatic L-amino acid decarboxylase deficiency (1); branched-chain keto acid dehydrogenase kinase deficiency (1); cystathioninuria (2); gamma-glutamyl transpeptidase deficiency (5); pentosuria (1); fumarase deficiency (1); isolated sulfite oxidase deficiency (1); 2-aminoadipic 2-oxoadipic aciduria (1); prolidase deficiency (1); carboxypeptidase N deficiency (1); congenital nonspherocytic hemolytic anemia 7 (1); familial hypertryptophanemia (2); nuclear type mitochondrial complex I deficiency 20 (1); hydroxykynureninuria (1); leucine-sensitive hypoglycemia of infancy (2); sarcosinemia (1); Hartnup disease (3); systemic primary carnitine deficiency disease (3); propionic acidemia (3); beta-ketothiolase deficiency (1); isovaleric acidemia (1); multiple carboxylase deficiency (2); Albinism (55); Valinemia (1); Glutaric Aciduria (3); homocystinuria (14); histidine metabolism disease (2); cystinuria (3)
